GO term: positive regulation of cell adhesion mediated by integrin
Species: Mus musculus
Database: Gene Ontology annotations
Description: Any process that activates or increases the frequency, rate, or extent of cell adhesion mediated by integrin.
Identifier: GO:0033630
Synonyms: positive regulation of cell adhesion mediated by integrin complex
Parent terms: is a regulation of cell adhesion mediated by integrin; is a positive regulation of cell adhesion
Regulates: positively regulates cell adhesion mediated by integrin
Child terms with annotated genes: positive regulation of cell-cell adhesion mediated by integrin (8)
Aspect: biological process
Evidence codes: IBA biological aspect of ancestor; IDA direct assay; IEA electronic annotation; IMP mutant phenotype; ISO sequence orthology; ISS sequence or structural similarity

Genes annotated directly (17):
- Adam9 (ADAM metallopeptidase domain 9): involved in, ISO
- Ccl21a (C-C motif chemokine ligand 21 (serine)): involved in, ISS; ISO
- Ccl21b (C-C motif chemokine ligand 21B (leucine)): involved in, ISO
- Cd24a (CD24a antigen): acts upstream of or within, IDA PMID:10601245; IMP PMID:10601245
- Cib1 (calcium and integrin binding 1): involved in, ISS; ISO
- Fermt1 (fermitin family member 1): involved in, IMP PMID:24681597
- Foxc2 (forkhead box C2): involved in, IDA PMID:18579532
- Ift74 (intraflagellar transport 74): acts upstream of or within, IMP PMID:20545763
- Itgb3 (integrin beta 3): involved in, ISO; IEA
- Lif (leukemia inhibitory factor): involved in, IEA; ISO
- Nckap1l (NCK associated protein 1 like): involved in, IMP PMID:19015308
- P2ry12 (purinergic receptor P2Y, G-protein coupled 12): involved in, ISO
- Ptpn6 (protein tyrosine phosphatase, non-receptor type 6): acts upstream of or within, IMP PMID:23509158
- Rac3 (Rac family small GTPase 3): involved in, ISS; IEA; ISO
- Ret (ret proto-oncogene): involved in, IEA; ISO
- Syk (spleen tyrosine kinase): involved in, IMP PMID:11940607; IBA
- Tgfb2 (transforming growth factor, beta 2): involved in, ISS; IEA; ISO

Further genes annotated to more specific terms (7):
- Ccl5 (C-C motif chemokine ligand 5)
- Cd3e (CD3 antigen, epsilon polypeptide)
- Cxcl13 (C-X-C motif chemokine ligand 13)
- Piezo1 (piezo-type mechanosensitive ion channel component 1)
- Podxl (podocalyxin-like)
- Ptk2 (PTK2 protein tyrosine kinase 2)
- Skap1 (src family associated phosphoprotein 1)
